Organism: Xenopus tropicalis
Source: Alliance of Genome Resources disease annotations
Evidence codes: IEA electronic annotation

Associated genes (1):
- rab23 (RAB23, member RAS oncogene family): implicated via orthology, IEA based on RAB23 (Hsa), Rab23 (Mmu), rab23 (Dre)

Disease: Carpenter syndrome 1
A Carpenter syndrome that has material basis in homozygous mutation in the RAB23 gene on chromosome 6p11.
Identifier: DOID:0061098
Synonyms: CRPT1; RAB23-RELATED CARPENTER SYNDROME
Parent terms: is a autosomal recessive disease; is a Carpenter syndrome
